microRNA set: GO0007005 mitochondrion organization
Species: Homo sapiens
Database: miEAA, miRWalk GO mature

microRNAs (67):
hsa-let-7b-5p hsa-let-7e-5p hsa-miR-1-3p hsa-miR-100-5p hsa-miR-106b-5p hsa-miR-10b-5p hsa-miR-122-5p hsa-miR-1226-3p hsa-miR-1227-3p hsa-miR-124-3p hsa-miR-125b-5p hsa-miR-1270 hsa-miR-138-5p hsa-miR-148b-3p hsa-miR-149-5p hsa-miR-150-5p hsa-miR-155-5p hsa-miR-15a-5p hsa-miR-15b-5p hsa-miR-16-5p hsa-miR-181a-5p hsa-miR-185-5p hsa-mir-186 hsa-miR-186-5p hsa-miR-18a-3p
hsa-miR-192-5p hsa-miR-193a-5p hsa-miR-193b-3p hsa-miR-196a-5p hsa-miR-199a-3p hsa-miR-20a-3p hsa-miR-21-5p hsa-miR-215-5p hsa-miR-222-3p hsa-miR-23a-3p hsa-miR-23b-3p hsa-miR-26b-5p hsa-miR-296-3p hsa-miR-299-3p hsa-miR-32-5p hsa-miR-320a-3p hsa-miR-331-3p hsa-miR-335-5p hsa-miR-342-3p hsa-miR-34a-5p hsa-miR-375-3p hsa-miR-378a-5p hsa-miR-383-5p hsa-miR-421 hsa-miR-423-3p
hsa-miR-425-3p hsa-miR-455-3p hsa-miR-484 hsa-miR-506-3p hsa-miR-522-3p hsa-miR-559 hsa-miR-589-5p hsa-miR-615-3p hsa-miR-620 hsa-miR-624-3p hsa-miR-744-5p hsa-miR-9-5p hsa-miR-92a-3p hsa-miR-92b-3p hsa-miR-93-5p hsa-miR-935 hsa-miR-98-5p
